demand
Homo sapiens, Harmonizome dataset GeneRIF Biological Term Annotations

Set type: biological term
Association: gene-biological term associations from literature-supported statements describing functions of genes
Measurement: association by literature curation

Genes (19):
- APOA5 (apolipoprotein A5)
- APOE (apolipoprotein E)
- CCNB1 (cyclin B1)
- CCNT1 (cyclin T1)
- CD34 (CD34 molecule)
- CDK1 (cyclin dependent kinase 1)
- CDK9 (cyclin dependent kinase 9)
- CLU (clusterin)
- CYP2C19 (cytochrome P450 family 2 subfamily C member 19)
- HAMP (hepcidin antimicrobial peptide)
- NASP (nuclear autoantigenic sperm protein)
- P2RX7 (purinergic receptor P2X 7)
- PANK2 (pantothenate kinase 2)
- PRKAB1 (protein kinase AMP-activated non-catalytic subunit beta 1)
- RDH12 (retinol dehydrogenase 12)
- RPE65 (retinoid isomerohydrolase RPE65)
- SALL1 (spalt like transcription factor 1)
- TCF7L2 (transcription factor 7 like 2)
- TOR1A (torsin family 1 member A)
